# telomerase catalytic core complex

Organism: Macaca mulatta
Source: Gene Ontology annotations
Aspect: cellular component
Evidence codes: IBA biological aspect of ancestor; IEA electronic annotation

The minimal catalytic core of telomerase is a ribonucleoprotein complex composed of a catalytic reverse transcriptase subunit and an RNA subunit that provides the template for telomeric DNA addition.

Genes annotated directly (1):
- TERT (telomerase reverse transcriptase): part of, IBA; IEA

Identifier: GO:0000333
Parent terms: is a telomerase holoenzyme complex; is a transferase complex, transferring phosphorus-containing groups
